neuromuscular junction development (GO:0007528)
Caenorhabditis elegans, WormEnrichr library GO Biological Process AutoRIF

Set type: genes linked to the term through PubMed papers that mention both

Genes (78):
- aex-1 (C2 domain-containing protein aex-1)
- aex-3 (MAP kinase-activating death domain protein)
- agr-1 (Agrin)
- alfa-1 (ALS/FTD Associated gene homolog)
- B0280.11 (Putative tyrosine-protein phosphatase B0280.11)
- C56E6.2 (Ras-related protein Rab-21)
- casy-1 (Calsyntenin C-terminal domain-containing protein;Secreted calsyntenin-1)
- cat-4 (GTP cyclohydrolase 1)
- cav-1 (Caveolin;Caveolin-1)
- cav-2 (Caveolin-2)
- cdc-42 (Cell division control protein 42 homolog)
- chc-1 (putative clathrin heavy chain 1)
- daf-16 (Forkhead box protein O)
- dgk-1 (Diacylglycerol kinase)
- dsh-1 (DiSHevelled related)
- egl-15 (Myoblast growth factor receptor egl-15;receptor protein-tyrosine kinase)
- egl-19 (Voltage-dependent L-type calcium channel subunit alpha)
- egl-20 (Protein Wnt)
- egl-3 (Neuroendocrine convertase 2)
- egl-30 (Guanine nucleotide-binding protein subunit alpha)
- ehs-1 (Eps15 (endocytosis protein) Homologous Sequence)
- emb-27 (Cell division cycle protein 16 homolog)
- emb-9 (Collagen alpha-1(IV) chain)
- epi-1 (Laminin-like protein epi-1)
- exp-1 (Gamma-aminobutyric acid receptor exp-1)
- fbl-1 (Fibulin-1)
- fsn-1 (F-box/SPRY domain-containing protein 1)
- gbb-2 (Gamma-aminobutyric acid type B receptor subunit 2)
- goa-1 (Guanine nucleotide-binding protein G(o) subunit alpha)
- gon-1 (A disintegrin and metalloproteinase with thrombospondin motifs gon-1;Peptidase M12B domain-containing protein)
- hbl-1 (C2H2-type domain-containing protein;Hunchback-like protein)
- ins-4 (putative insulin-like peptide beta-type 1)
- ins-6 (putative insulin-like peptide beta-type 5)
- let-756 (Protein let-756)
- lev-11 (Levamisole resistant protein 11;Tropomyosin;Tropomyosin isoforms a/b/d/f;Tropomyosin isoforms c/e)
- lin-12 (lin-12/Notch intracellular domain)
- lin-17 (Frizzled-4)
- lin-44 (Abnormal cell lineage protein 44)
- madd-2 (E3 ubiquitin-protein ligase TRIM9)
- mbl-1 (Muscleblind-like protein)
- myo-3 (Myosin-3)
- nlg-1 (Carboxylesterase type B domain-containing protein;Neuroligin-1)
- nrx-1 (Neurexin-3-beta)
- osm-11 (Notch ligand osm-11)
- ptp-3 (Tyrosine-protein phosphatase Lar-like;protein-tyrosine-phosphatase)
- rab-3 (Ras-related protein Rab-3)
- rpm-1 (E3 ubiquitin-protein ligase rpm-1)
- sem-5 (Sex muscle abnormal protein 5)
- sfa-1 (Branchpoint-bridging protein)
- snt-1 (C2 domain-containing protein;Synaptotagmin-1)
- sup-17 (Disintegrin and metalloproteinase domain-containing protein 10 homolog)
- syd-2 (Liprin-alpha)
- tag-180 (VWFA domain-containing protein)
- unc-10 (Rab-3-interacting molecule unc-10)
- unc-104 (Kinesin-like protein unc-104)
- unc-11 (Phosphatidylinositol-binding clathrin assembly protein unc-11)
- unc-13 (Phorbol ester/diacylglycerol-binding protein unc-13;Protein kinase C)
- unc-18 (Acetylcholine regulator unc-18)
- unc-2 (Voltage-dependent calcium channel type A subunit alpha-1)
- unc-25 (Glutamate decarboxylase;Glutamate decarboxylase 1)
- unc-33 (Amidohydrolase-related domain-containing protein;Protein unc-33)
- unc-36 (Voltage-dependent calcium channel unc-36)
- unc-40 (Netrin receptor unc-40)
- unc-43 (Calcium/calmodulin-dependent protein kinase II association-domain domain-containing protein;Calcium/calmodulin-dependent protein kinase type II)
- unc-46 (Lysosome-associated membrane glycoprotein 5)
- unc-47 (Vesicular GABA transporter)
- unc-49 (Gamma-aminobutyric acid receptor subunit beta;Neur_chan_memb domain-containing protein;Neurotransmitter-gated ion-channel ligand-binding domain-containing protein;Neurotransmitter-gated ion-channel transmembrane domain-containing protein;uncharacterized protein)
- unc-5 (Netrin receptor unc-5)
- unc-50 (Protein unc-50)
- unc-54 (Myosin-4)
- unc-55 (Nuclear hormone receptor unc-55)
- unc-6 (Netrin unc-6)
- unc-60 (Actin-depolymerizing factor 2)
- unc-63 (Acetylcholine receptor subunit alpha-type unc-63)
- unc-7 (Innexin;Innexin unc-7)
- unc-73 (CRAL-TRIO domain-containing protein;DH domain-containing protein;Rho guanine nucleotide exchange factor 26;Triple functional domain protein)
- unc-9 (Innexin;Innexin unc-9)
- wsp-1 (CRIB domain-containing protein)
